# GO0060484 lung associated mesenchyme development

Organism: Homo sapiens
Source: miEAA, miRWalk GO mature

microRNAs (34):
hsa-miR-1-3p hsa-miR-10a-5p hsa-miR-1226-3p hsa-miR-124-3p hsa-miR-125b-5p hsa-miR-130a-3p hsa-miR-130b-3p hsa-miR-133b hsa-miR-140-5p hsa-miR-155-5p hsa-miR-16-5p hsa-miR-181b-5p hsa-miR-183-5p hsa-miR-186-5p hsa-miR-196a-5p hsa-miR-19a-3p hsa-miR-19b-1-5p hsa-miR-19b-3p hsa-miR-200a-3p hsa-miR-214-3p hsa-miR-221-3p hsa-miR-26b-5p hsa-miR-296-3p hsa-miR-30a-5p hsa-miR-331-3p
hsa-miR-335-5p hsa-miR-340-5p hsa-miR-34a-5p hsa-miR-374b-5p hsa-miR-424-5p hsa-miR-484 hsa-miR-532-3p hsa-miR-744-5p hsa-miR-92a-3p
